ZRSR1 human tf ARCHS4 coexpression
Homo sapiens, Enrichr library ARCHS4 TFs Coexp

Set type: genes whose expression correlates most with the named gene across public RNA-seq samples
Resource: http://amp.pharm.mssm.edu/archs4

Genes (299):
ATP6V1D, PRELID3B, POLQ, HOXA5, ARL6, RPL17P40, CEACAM22P, ZNF254, UNC5CL, RP11-313J2.1, OR7D2, OR7A19P, SS18L1, PCDHGA8, CFAP96, RP11-443F16.1, RP11-157L3.11, ZDHHC15, ADAM1B, NYAP2, ZNF487, EXPH5, RP11-167N4.4, TTC39C, RP11-33B1.1,
TMEM106B, ZBTB41, MTERF1, TRMT10B, DPY19L1P2, QPCT, TM4SF4, ACSM6, RNF212, PRAMEF18, RP4-675G8.3, ZNF808, PRAMEF8, CSNK1A1, MBD3L2, AP000866.1, RP11-460N11.2, CHRNB4, TAF9BP1, RP11-244E17.1, ZNF735, RP11-176H8.1, ECHDC1, RP11-424M22.1, RP11-1415C14.3,
PSMA6P2, ANKRD20A19P, RHBDL2, ZSCAN23, AKAIN1, PCSK2, DRC9, FAM227B, ACOXL, SFMBT1, BTF3P2, RPS7P7, RGPD5, ZSCAN4, RP11-460G11.2, AC008074.1, TGM5, PRAMEF11, SUGT1, MORF4, MIR1915HG, MBD3L3, SENP5, TANK, RPL23AP23,
MRPS11, PMS2, AC094019.4, TXNDC15, PLA2G2C, CMSS1, RP11-359E7.3, TRIM53AP, CAMK2D, USP26, HACL1, ZNF577, GS1-165B14.2, AP006285.2, POC1B-GALNT4, PRPF3, RFX6, MTCO2P19, TMEM134, SLC39A9, DAAM1, RP11-619A10.1, MTMR9, TMEM200C, ESS2,
COQ3, POGZ, TMTC4, IER2, PER2, ARFGEF3, KLF17, TMEM270, LEUTX, KANSL3, SEC22B, ZIM3, MAPK1IP1L, RP13-33H18.1, EPHA5, MOCOS, SAMD12, ZNF662, PAX4, CXorf65, SOX4, ATP6V0E1P1, UNC5A, DMRT1, ETNK1,
HNRNPCL2, CALCB, CTD-2501B8.1, PPP1R2, CPNE8, UBE2Q2P2, DPYSL2, VENTXP4, CHGB, GSTM3P1, RP11-554D14.4, HTR7P1, BRMS1L, DNAJC16, GRPEL2, POU6F2, ANKRD30BP2, RP11-383G6.4, CCNYL2, EYA3, ZNF679, CCR6, GUCY1B2, GAPDHP62, TMEM168,
RP11-14C10.2, PTP4A2P1, SLC41A2, RP11-65E22.2, SMIM7, NR2C1, ERLN, PRAMEF5, AC007919.19, HTR3B, RGPD1, MMS22L, FRG2, CTD-2027I19.2, VDAC1P1, GIPR, CTB-25J19.1, BMS1P1, CDC42BPA, TMEM263, GSTO2, RP11-525G12.1, RP11-420J11.1, TRIM75, RP11-177C12.1,
RP11-730A19.5, AC005176.2, SNAI1P1, SACK1F, FAM76A, PRAMEF19, RP11-234B24.6, TRAV21, IL23R, LCLAT1, RPSAP33, SIKE1, HNRNPCL1, TBC1D23, COX11, FAM149A, OCLN, GOLGA2P9, TANGO6, UBE3D, AACSP1, SRP72P1, FOXD4L1, PKD1L3, C1QTNF9,
SAR1A, TRAV30, PRAMEF20, LEKR1, ZWILCH, TMEM92, RORC, RP11-490K7.4, PRAMEF25, ANKRD12, CTB-51E13.1, DCAF10, DRC12, RP11-177B4.1, RASGEF1B, PRAMEF15, RP11-894J14.5, AC109486.1, BLACE, GCG, AP006285.1, C1orf146, ACTL11P, KRT8P2, PRAMEF9,
PPP1R8P1, RAB14, AC098826.5, DSCC1, RPL3P13, RP11-346J10.2, LINC03040, C12orf71, EXOSC6, CD300LF, AC111200.2, THEMIS, ZNF626, AZIN1, ARSJ, TSPAN6, UBR2, PLET1, NXNL2, WDR89, EGR4, ZNF574, CNOT4, ANKRD36C, TUBG1,
RP11-278J20.2, CHD1, ADAT1, AOC4P, LA16C-13E4.3, NME6, AL049794.1, SHISA2, PLAAT1, UBE2B, CDC20P1, SUMO2P8, GPR142, GPBP1, TTR, TNFSF14, BCAS2P2, NDE1P2, DUXAP8, COPS8P2, RP11-500M8.7, HNRNPCL3, TIA1, OTUD3, CHRM5,
ZNF624, RP11-571M6.15, ANKRD36B, SRP54-AS1, ZNF77, RP11-1415C14.4, CD200R1, RP11-19G24.2, RP5-1063M23.3, RIN2, ZNF250, EFCAB6, AC013439.4, RPL23AP66, PTBP2, KCNH6, PAK5, IGBP1P4, EIF4EP1, ZSCAN5B, EIF4EP3, TPT1P14, RP11-432M8.17, SPATA1
